Set: nucleic acid binding (part 2 of 2)
Species: Homo sapiens
Database: Harmonizome dataset GO Molecular Function Annotations 2015
Description: Interacting selectively and non-covalently with any nucleic acid. (Gene Ontology, GO_0003676)
Link: http://amigo.geneontology.org/amigo/term/GO:0003676
Set type: molecular function

Genes, continued:
MRPS31, RAX, NEUROD2, RPL23A, GLIS1, MRPS11, MNDA, PCSK9, SMARCAD1, MRPL16, DTD1, H2BC18, HMG20A, MYBBP1A, RPL5, ATOH8, TARDBP, DDX19B, THAP12, MSI2, RIDA, ZNF699, PPP1CC, FOXJ3, BARHL2,
CRKL, ZNF8, DLX2, RPGR, ZNF786, PHF6, MRPL37, MRPS5, MEIOB, MACF1, GNL3L, GTF3C2, THUMPD3, TFAP2E, ZNF831, PAPOLB, BANP, ZNF571, ZNF18, SNRPD3, PARP12, TIGD3, RELB, RXRA, LENEP,
ILF2, SEPSECS, KIF4B, FXR2, IRF8, HSF1, GTF3C4, HDGFL2, SLC25A5, ZNF71, RREB1, ZNF746, IKZF1, CPSF1, GOLGB1, ZNF333, NFYA, PKNOX2, TRAP1, ZSCAN25, ARID1B, ZNF554, THAP2, SPATS2, ZGPAT,
TAF11, HIF3A, KTN1, RUNX1T1, CCT3, THAP9, TNRC6C, TFEC, ZNF778, GRHL2, OAS3, BCL6, NOP53, SPO11, MUS81, FIGLA, PARN, RPS4Y2, ONECUT1, SF3A3, HMBOX1, TENT4A, GATA3, NR2C1, PRPF38B,
EIF4E, CUX2, MEF2C, TIGD2, RPS11, KHDRBS2, ZNF383, POU6F1, ZNF74, ZNF146, MLLT1, ZNF721, MSL3, NFXL1, BARX1, DDX23, TBP, NOC2L, ZNF652, TOP1, CCDC9B, ZSCAN29, MEF2A, USP6, TUBA1B,
EIF3I, TDRD10, KLF7, SMARCA1, ZXDB, DDX3X, SEC23IP, DHFR2, ZNF584, TOP3A, RBM26, ELF5, ZYX, FOXD4L4, MRPS26, KIF15, DDX20, PIWIL4, ZFP37, ADAD1, ELOA, PCBP3, WNT1, ZNF492, FYTTD1,
BMS1, NR1H4, PUS1, MRPL15, EEF2, PSIP1, POU3F3, THAP10, SNAI2, ZHX3, H1-6, SSBP4, RFC3, NSUN6, MYPOP, CHD9, ZNF438, IBA57, RPL23, THAP6, ZNF75A, EIF3B, CPSF7, EYA1, RNF6,
SIX3, ALX4, EIF2S2, RPS5, RRP7A, RPL31, CPSF4L, HOXB1, BST2, SSH1, RAD23B, ADNP, FAM120A, GPBP1L1, CTIF, TDP2, EIF5, ZNF282, TLR3, TAF1A, U2AF2, ZC3H7A, LSM6, ZNF844, FOXJ1,
OTUD7A, TSPYL2, RPAP1, KDM2A, POLR3D, FOXN1, PURB, STRBP, CDK13, NOCT, TFDP2, SMAD2, HES6, NOA1, TLR8, NOTO, H2BC5, CHD3, SHOX, RC3H2, PDCD2, RBMX2, RPS14, SMARCC1, KLF13,
ZSCAN20, WBP11, RPL38, CARS1, DDX18, DNTTIP2, SRSF9, HOXD9, ZNF304, KIF22, TBX15, YY1, FOXJ2, ATF3, FOXD3, TCF3, DIS3, SSBP3, C11orf68, THOC2, TADA2B, TOP2A, PAIP1, ATXN1L, ZCCHC4,
RDX, IWS1, LSM7, NSD2, PTGES2, FDPS, ZBED3, SELENOH, TCERG1, ZNF77, DARS2, TIGD7, RABGEF1, ERI1, EPRS1, R3HDM1, SLU7, PRRC2B, FUBP1, HOXB4, CTNNA1, ZKSCAN4, POLDIP3, SALL2, TAL1,
GTPBP4, ZNF580, CCT4, TXN, TNRC18, MANF, HMGN4, IPO5, EDF1, DHX30, UNCX, PREB, R3HDM2, ARID4B, ZNF83, STAT3, POGZ, DUS2, CHLSN, NR2C2, NUP42, HOXD12, MEF2D, DHX40, SUMO2,
FARS2, NOL7, PROX1, TAF6L, H1-3, SMARCA2, ELAPOR1, ZNF283, ZNF549, ZBTB35, CTU1, FMR1, YLPM1, EFTUD2, TCEA3, HMX2, EEF1A1, SYCP3, ZMYM3, DENND4A, NCBP3, APP, LARP4B, NUDT4, SRSF1,
EIF3CL, MYO18A, ZNF669, NPM3, RPL18, NUDT5, AKAP1, ZFP91, SETMAR, SUPV3L1, EXOSC7, HMGN5, PBRM1, H2BC17, RBMXL2, ZNF202, RBM45, ZNF614, PDIA4, ZBTB34, ZNF469, HSPA8, HNF1B, RELA, RECQL4,
HOXB6, MTA2, MSH6, PLEC, BYSL, RBMXL1, RTRAF, UBA1, LUC7L, ARHGEF1, METTL4, CCDC9, BANF1, PRDM13, NANOGNB, TAF1, DLX6, FAM120C, ZNF227, ZBTB18, TRIM33, H2AC6, TRA2A, FLI1, PPP5C,
RPL41, RNASE10, ZNF675, ZNF585A, SMAD3, NUDT16, GCN1, ZMAT1, MRPL23, MYCN, NSUN5, ZNF597, ZBTB3, HDAC4, EXOSC2, APOBEC3G, ZBTB8B, MRPL22, CARF, HNRNPA0, METTL1, DUXA, ZNFX1, NBN, HBP1,
RPL37, ZNF700, ZNF586, ETF1, PER1, HNRNPDL, PABPC1, KLF4, ZNF550, TRDMT1, ZNF536, PMS1, ATRX, CDK9, CCDC86, TBX19, STRAP, IKZF4, PNN, GIGYF2, FAM32A, UBAP2L, MGMT, HOXA1, NOVA2,
GNL2, ZNF770, C1QBP, YWHAE, HDAC6, FBRSL1, NR3C2, ARCN1, RIGI, ZNF416, NTPCR, EIF4H, MTERF3, APOBEC3C, PIN4, THAP8, TMF1, TAF9, KDM5C, SETD1B, RSRC2, ZNF394, ZNF232, PMS2, SNAPC4,
ZRSR2, LIN28A, ORC6, KHDRBS3, DDX3Y, ZNF45, CARHSP1, NDUFV3, MYT1L, SLFN11, PTF1A, PNPT1, PRDM10, RFX5, TDRD9, FOS, HNRNPLL, PHF20, CCNT1, CAPRIN2, BRIP1, ZNF653, DHX38, NSA2, NPAS2,
TIPARP, ENDOG, ZNF641, ZNF208, NKX2-5, TIA1, UBE2O, TFAP4, ZNF418, APEX1, MRPL2, ARID3A, POU4F3, CNOT6, ZNF442, RBMY1B, GCM1, METAP2, ELAVL3, SYF2, BARHL1, DDX27, H2AX, SRP14, MYB,
ZC3HAV1, PAX3, SREK1, TCEANC2, PRKDC, MFAP1, AIM2, ZNF557, JAKMIP1, TRA2B, THOC3, ZBED2, TIGD6, PIWIL1, DNAJC17, DDN, ZDBF2, LTA4H, ZBP1, GTF2IRD1, HOXB13, DPRX, ZNF415, HMX1, DMRTB1,
DHX29, IRX2, LCOR, ZNF345, RBM46, CDC45, EHF, ZNF319, DIAPH1, LSM8, ZNF670, NFATC4, EXOSC3, NR4A1, EIF4G3, EXD3, RPS2, SATB2, ZNF404, ZNF75D, SP9, CHD2, OOEP, ZNF235, KHNYN,
UBP1, EIF2A, SAFB, BUD13, RPS27L, ZNF624, TEAD4, ZNF286A, TERF1, ZNF683, ZNF800, MCM10, CELF5, RBFOX3, PRIM2, UTP11, ZNF880, TRIM16, TFDP1, PUS7L, DIMT1, ELOA2, LGALS3, SP100, ZBTB48,
ENO1, PSMA6, TCF12, TMSB4X, BOLL, KHDRBS1, GPATCH11, ZNF648, CLOCK, ZBTB46, EN2, ZFX, RPS6, SBDS, PHC2, SNAPC1, ZNF705D, FIP1L1, JUND, ENOX2, POLR2L, ZNF814, NFIA, PHF21A, CSRNP3,
SCAF4, PRPF8, MYOCD, REST, NUFIP1, EIF2S1, ZNF248, SPZ1, ELK4, GRN, SRPK1, RBM34, MYT1, HMGXB4, DUSP11, RPS15, ZNF440, TST, JMJD6, ZNF419, DNMT3A, ZIM2, ZBTB25, ZBTB7A, POLQ,
LHX5, ZSCAN5B, RNASE4, ELAVL1, URB1, FIZ1, PIAS2, EIF4A2, SIM1, FAN1, HOXA6, ZBTB16, ZNF629, SP7, ZNF292, RBMX, NOBOX, CUL4B, FOXD2, LARP1, NEIL2, LBX2, JAZF1, TSEN2, RBFOX1,
SIX4, LEF1, UPF3B, RBM39, PRDM15, PPP1R8, TFB2M, EIF1B, RBM15, ZNF850, SRP54, ZNF616, KARS1, TFE3, ZNF548, ZNF662, RUNX3, AFF2, GCFC2, TEP1, GTF2I, RARB, NOL10, BATF, BARD1,
NKX6-3, POLE, SOX15, MYO5A, SART1, GTF2F1, ZSCAN1, PDCD4, SP4, SMYD3, VSX1, ZNF286B, SAMD4A, WDR36, EIF4A1, ZNF12, KDM5A, MRM1, THOC7, DMRTA1, RAD54B, FUBP3, CRNKL1, ALG13, ZNF454,
PHOX2B, HDAC1, KDM5B, ATF5, SLC16A3, GLIS3, HOXB7, CENPB, PATL2, C14orf93, GAR1, TRNP1, ZSCAN16, FOXN4, ALX3, H2BC26, SCYL1, FASN, ZNF837, DDX54, CENPA, UBAP2, TP53BP1, UTP25, HNRNPU,
ZNF596, PUM2, FAM171B, HOXA3, HEMK1, DHX9, RPS16, DMTF1, CSRNP1, ZNF567, JUN, ZNF439, JRKL, NSRP1, RPS28, FUS, FOXL1, TDP1, PLAGL2, MESP1, NFYC, RBM19, SOS1, WNT11, RPS21,
ZNF823, DNASE1L2, HOMEZ, TCP1, PKN2, KRABD1, API5, TAL2, NR2E3, POLR2C, PAIP2B, TRIM71, ZNF222, MYEF2, ZFP62, DUX1, CIC, NR0B2, ZNF391, GRSF1, TUBB4B, POLR2J, GTF3C3, CREBL2, ZNF512B,
ZFP42, TPT1, ZNF91, DBF4B, CIZ1, ZNF85, PRPF31, EIF3M, SMARCD2, PATZ1, MRPL40, SNCA, ZNF43, RBM4B, GABPA, NAT10, ZNF302, POLR2F, GRHL1, IMPDH1, ZSCAN30, ZNF658, TEAD2, KPNA2, ARID3C,
FLYWCH2, ZNF559, DAZ4, IMP4, PRR3, ANHX, BCCIP, FOXN3, AIMP1, ESR1, EIF5B, LTF, PUM1, ZNF707, DAZ2, PRDM6, BATF2, CDC5L, MAX, MRPL18, H2BC11, HIC1, KLF5, G3BP2, GSX2,
CHD5, NUCLEOLIN, ZNF256, ENPP3, MAPRE1, SMARCE1, BCOR, IFIT2, SPEN, NOL9, DUX3, ZNF644, PSPC1, NOP9, ZNF212, ZNF530, SON, CMSS1, ZFC3H1, TSFM, FOXS1, RPLP1, DCAF13, ZNF835, ZNF236,
CDK5RAP2, DDX17, MRPS17, HOXA5, USP36, FOXI2, SSBP2, ATMIN, MEPCE, ZNF829, TFB1M, SCML2, AQR, DNA2, MCM5, ESRP2, DSCC1, ZNF57, ZNF44, APLP2, TRERF1, BHLHE41, ZNF280A, RBM5, NR1I2,
NMD3, RPS10, DHX34, FOXD4L1, NR6A1, RBM47, ZNF197, H2BC1, RNASEH1, ZNF878, PSTK, FASTKD3, HELZ2, ZNF593, MECOM, FBL, RNF4, RRBP1, HOXA4, NXF1, ZNF432, SNRPC, HDLBP, SUPT5H, EIF2B5,
SCAF8, RNF141, TPR, NABP2, MPG, FOXH1, CNP, SEC63, LIG4, TBX20, NDN, COPS5, RPS13, AFF3, DACH1, PEF1, IFIT5, MBNL1, ZNF76, RFX1, RPL28, CLUH, ZNF100, H2AC20, RPL29,
ZNF560, INSM2, MRPL4, TRIM21, ZBED1, E2F4, ZNF768, MYH9, ZNF582, ELAVL2, RPL11, HELQ, PITX3, RBBP5, SPATA24, EGR2, ZXDA, C1orf52, ZMYND11, VDR, INO80, MYNN, ZBTB44, DSP, ELF2,
LSM10, SPOUT1, POLR3A, SRRM2, NKAP, ZNF764, ZFP30, MGA, GFM2, RBM10, HNRNPA3, ZCCHC10, FCF1, ZNF20, POP7, EXOSC1, PABPC5, RPL24, CNOT8, DAZ1, E2F3, EBF3, ZNF223, RPLP2, MRPL27,
ZNF845, HINFP, ELF4, ZNF384, SF3B6, AR, MBNL3, ZNF625, RPS15A, ZNF621, RXRB, ZNF607, PAX7, TSHZ3, C1orf35, ZFHX4, HLF, RTN4, ZNF529, SRY, RPS17, ZNF214, E2F7, EIF4ENIF1, KLF6,
STN1, ZNF28, WBP4, TBL1XR1, NFATC2, ATOH1, ZNF445, ZNF354A, GTF2B, SALL3, CREBBP, MTF1, ZMAT3, CR2, EZR, ZNF710, XPC, NAP1L1, KLF10, TASOR, MCM3AP, SOX9, DHX15, PINX1, RP9,
ZMAT4, LSM3, SAP30L, HDX, ZNF747, SNRNP40, NR2F1, ZCCHC13, POLK, ZNF16, RPL3L, DZIP3, RNASE1, MRPL54, MKI67, NPM2, ACIN1, ZNF572, ZNF23, DARS1, FOXE3, CPEB1, ALX1, EIF6, ERCC6L2,
TTF2, ZBTB24, TAF1B, NOLC1, ZNF587B, ZNF311, POU2F3, AKAP17A, ZNF628, YTHDF1, EOMES, DAZ3, HERC5, EIF1AX, PIWIL3, EAF2, TBX5, BRCA1, SPIC, MYF5, RECQL, RBM41, ZNF317, FBXL19, LBX1,
SSX7, CELF4, HOXB2, NFE2L2, EGFR, PPIL4, ZNF10, MYH4, NAT14, HOXD8, GTF2A1, TBX18, SMYD1, CPEB2, HSPB1, HOXB8, OSR2, PSMD4, SP5, LMX1A, C4BPA, EME2, NQO1, H2AC12, EXOSC6,
TCF7L1, ZNF468, FDXACB1, GABPB2, R3HDM4, GRB2, HSF5, ZNF34, ORC1, WDR43, TAF6, NKX2-1, RBM11, HNRNPH3, GATAD2B, PNMA3, PLSCR1, EIF3D, TPRX1, ATXN2L, EEF1D, LHX1, NFX1, ZNF578, CWC22,
TP73, DDX51, PCBP1, DAZL, FOXF2, CNOT4, SHPRH, PAX4, THOC1, NUCB1, SNAI1, SCML1, MRPL3, GIN1, UCHL5, HOXB3, MRPL41, CNBP, ZNF429, RPS27, H2BC14, ZNF155, PABPC1L, DEDD2, SETDB2,
EIF5A, SECISBP2, ZKSCAN2, RHOXF1, TRIM28, PRKRIP1, ZNF329, ZNF589, RPS27A, FOXD1, DDX56, TOPORS, ERBB4, ATOH7, FOXD4, CEBPB, CPSF3, COA6, ZNF785, ADARB1, TFEB, ATXN3L, ZNF793, CENPBD1P, ZNF728,
SRF, ELL3, H1-10, ZNF555, NIFK, MARS1, TSHZ1, ZNF599, TET1, NEUROD6, SLC2A4RG, C2orf15, ZC3H18, TBXT, GTPBP10, ZNF891, ZNF398, RPL6, ZNF395, ZCCHC7, EIF3J, ENOX1, ZNF713, RBM48, ZNF540,
ADARB2, KNOP1, RUNX1, ZNF507, ZXDC, CDC42EP4, AKAP8, GTPBP1, SSH3, ZKSCAN1, PAIP2, PHOX2A, ABI2, AHDC1, ZNF780B, CUX1, GPKOW, DDX4, ZNF846, NCOR2, IRX6, TFAM, PPARGC1B, ZNF274, CTNNB1,
EIF4E1B, SMARCB1, GATA1, ZNF766, ERH, DNAJC2, WBP2, EIF2B2, DCN, ZNF490, GTF2H3, ATF7, PIAS4, GTF2IRD2, PBX3, ZNF865, RPS9, POU3F4, CREBRF, QKI, FNDC3B, EMX1, SMARCC2, AATF, TYW5,
PCBP2, ZNF69, RNASE9, DMRT2, MLH3, ZNF512, MRPL14, ALKBH8, AEBP1, MRTO4, MTCL1, GLIS2, BOD1L1, RBM24, ZBTB17, PGR, ZNF638, PPARA, MRPS23, RNASEL, LRRFIP1, CRIP1, NUCB2, MAFB, RO60,
SNAI3, HBS1L, ESX1, TP63, FOXP4, TRIM25, GRHL3, H2AC25, SOX17, ZNF134, ZNF410, TFAP2D, DPPA5, ZNF106, SAMD4B, CAPRIN1, HNRNPR, NACA, PHC3, HES1, SAMSN1, POLE3, ALDOA, POLDIP2, CHD8,
RBM12B, KLF1, MTA1, MCM2, SNRPA1, NLRP11, ZNF541, XRCC3, ZNF668, DDX6, ZFHX3, RLF, XRCC1, ZNF627, MTIF3, DDB2, MOV10, LARP6, DHX16, SURF6, ZNF326, EMX2, NKX1-2, TRUB1, NCOA1,
ZNF268, RPL22, UBTF, ZNF853, ASH2L, CSTF1, ZMYM6, RFX6, MBD2, ZNF473, EHD2, HOXD13, XPO1, TRMT11, MRPL28, ZBTB2, KDM2B, REL, MARF1, CXXC5, YTHDF3, ZNF701, ASCL2, ARNT2, RNASE3,
LHX8, NPAS4, EXOSC9, STAT5A, RPSA, ZNF165, FANCG, SNRPN, DNMT3B, FECH, IRF3, ZNF776, MEIS1, ATXN2, ZNF792, RTCB, ATF6B, SREK1IP1, DXO, TBPL2, AGO2, DMGDH, AEBP2, MTERF4, FOXK1,
APTX, ZNF93, LHX3, NHP2, SSBP1, CANX, ZBTB14, EXD2, RNF40, RAD51AP1, NOL4, ZNF251, ARX, FOXL2, VSX2, HESX1, ZBED8, EIF3F, NOL12, SMAD7, AARS2, PARP2, MEX3C, IRF9, TCF21,
BCLAF1, TLX2, POLN, ZNF556, RPS25, ZNF813, KHDC3L, TREX1, MRPL12, ADAT1, IFT57, ZKSCAN3, SF1, ZNF674, EP400, HMGA1, CKAP4, TDRD7, ZNF226, TRMT1, POLR2I, MBD5, EGR4, MRPS6, MCAT,
IFIT1, GFI1, MYBL1, LRP1, ESRRB, CREB3L3, RPA4, TLX1, WDR33, GON4L, ZNF485, BARX2, DYNC1H1, AHRR, POU3F1, ZNF514, NVL, RPL27, DDX11, DDX52, RTL3, SNRPB2, PTBP3, HOXC11, PRDM2,
DNASE2, STRA13, ZNF486, CHERP, HNF1A, ATP5F1C, ZCCHC14, ZCCHC24, RIMS1, CACTIN, ZCCHC3, ZNF684, ZBTB10, ST18, GEN1, SARS1, FOXR1, USP3, ZCCHC9, SIX2, RBM12, KRABD5, ZFP64, PAX8, NEUROG1,
ZNF132, ZNF518A, ENDOD1, MAGOHB, PRDM16, LEMD3, NR3C1, PRPF6, ZSCAN21, PRMT1, ZNF736, SF3A1, ZBTB39, EIF2B3, LSM5, TRIM24, SSRP1, NGDN, NKX3-1, HSF2, EHD4, RPL13A, ZNF324B, ZFPM2, PC,
BLM, ZNF281, TCF24, RCL1, PHAX, ZNF574, CERS5, ZNF630, ZNF467, NPAS1, RORC, ZKSCAN5, SET, PIWIL2, SPI1, MTERF1, TLR7, SNAPC3, SWSAP1, FAM90A1, NUDT16L1, RHOXF2B, SIM2, NFYB, TAF2,
CHTOP, ZNF260, PDX1, TEFM, FASTKD1, H2AZ1, MESP2, CFAP65, ARHGEF28, GPBP1, DUSP14, CDT1, BDP1, RAMAC, HES7, SUB1, VCP, LIN54, PCGF6, H2AZ2, LUC7L2, CFAP20, TERF2IP, EMG1, POLR3K,
IGF2BP1, ELAVL4, RCC1, ZNF585B, REV1, SYCP1, ZIC3, R3HCC1, ZNF316, ZSCAN9, XIRP1, ANXA2, SRP72, NR2F6, MECP2, P4HB, ZNF774, NOL8, RBMS2, YRDC, TARBP2, ZCCHC18, EDC3, PCDH20, ZNF136,
TCEANC, LIG1, ETV4, ZNF79, ZNF385D, CPSF4, SUGP2, KLF11, FOXC2, ISG20L2, HAND2, UBR5, CNOT7, RFC5, GATAD1, MLX, TBX3, EIF5AL1, GLI3, LAS1L, RPUSD1, ZSCAN23, LCORL, XPOT, OLIG2,
ZBTB21, RPS7, HHEX, POLH, PDIA3, ORC5, HARS2, KIF2C, ERG, ELOA3BP, RCOR2, TOPBP1, OVOL2, DROSHA, ZNF264, TOX4, ZFR2, SP3, ZNF727, SPRTN, PIF1, AIFM2, SETD1A, RFX7, ZNF254,
HMGB4, ZNF552, GOT2, FANCI, SRP19, SMNDC1, KMT2B, HTATSF1, ZNF250, YY2, ZNF157, ZBTB22, PITX1, SP2, ZSCAN2, STAU1, PRDM4, POLD2, TCF4, MYSM1, UBN2, ZNF107, POP4, TRMT1L, HOXD11,
EIF3A, XBP1, SNRPF, RAVER2, SMAD4, PPIE, BNC2, OTX1, RBMY1E, ALDH18A1, UBE2L3, SMARCA4, TFIP11, ZNF335, ENDOV, SF3B4, LYAR, SPHK1, NOTCH1, ADAD2, FOXP1, ZNF19, TRIM32, RPP25L, EXOSC5,
TRIM27, SUPT6H, MYC, ZNF337, ZNF101, MTHFSD, BBX, MXD4, DND1, FBH1, ZNF726, CTU2, AHCTF1, RFC4, KDM1A, EIF2S3, SKIC2, RBM17, CELF3, CHAMP1, AUH, ATR, BACH2, ZBTB32, EIF2B4,
E4F1, UPF3A, RECQL5, WNT5A, ZNF761, MNX1, UBE2N, ZBTB45, ZNF81, DEAF1, TBCA, PCBP4, ZNF451, ZNF3, THOC6, EIF3K, ZNF750, OGG1, LBR, AGGF1, PRRC2A, ERCC4, RBM27, RBM25, ZNF396,
HOXC10, MSH2, RARG, HES2, AHR, POLG2, ZNF655, STAT2, ADK, ZNF30, ZNF239, MTRF1, NFIL3, USP10, THUMPD2, CHD7, NXF5, YBX2, RBBP8, SPDEF, FOXA3, KHSRP, SYNJ2, SP8, THRB,
ZNF48, RRP12, HLX, TP53, SOS2, NFATC3, ZNF460, RAD51D, ZNF346, CBX8, PNISR, SIX6, PAX2, ZNF524, RAG1, DACH2, PNKP, TBX4, ZNF606, PUSL1, HSPD1, TSR1, S100A16, ZNF441, SF3A2,
MYOG, AGO1, FOXF1, CAST, TSNAX, UTP3, RNPC3, FOXI1, MTA3, CREM, KPNB1, ZC3H10, GTF2E1, ZBED6, RARS2, WRN, DDX55, XRCC6, KIAA1586, TRIM26, KCTD12, MRPS21, ZNF551, ZNF687, HOXC13,
ACO1, POGK, GANAB, LHX4, EIF4E2, BHLHE40, RFC2, RPS19, CALR, TRIP6, GLYR1, PABPN1L, IGHMBP2, TFAP2B, LYL1, ZSCAN18, LOC102724334, DMRT3, ZNF276, ABT1, HOXB5, ZFHX2, ETV3L, CEBPZ, MSGN1,
LZTS1, PTCD3, ZNF121, ASS1, FOSB, IFI16, UBTFL1, BAHD1, ESRP1, UTP18, MCM8, IRF4, PYM1, HMGB1, FAM133B, HMCES, HOXA9, YTHDF2, CXXC1, HOXA13, SALL4, ZNF613, POLR2H, SUCLG1, GSPT2,
DHX36, POLR2G, ZMAT2, SECISBP2L, KDM6A, H2AC7, ZNF681, RDM1, MYRF, ZNF561
